Organism: Canis lupus familiaris
Source: Gene Ontology annotations
Aspect: biological process
Evidence codes: IBA biological aspect of ancestor; IEA electronic annotation

Genes annotated directly (1):
- C2CD5 (C2 calcium dependent domain containing 5): involved in, IBA; IEA

Genes annotated directly: involved in, IEA (6):
- BRAF (B-Raf proto-oncogene, serine/threonine kinase)
- C3 (complement C3)
- CLIP3 (CAP-Gly domain containing linker protein 3)
- NR4A3 (nuclear receptor subfamily 4 group A member 3)
- SMIM43 (small integral membrane protein 43)
- ZDHHC7 (zinc finger DHHC-type palmitoyltransferase 7)

Further genes annotated to more specific terms (17):
FGF19, IRS2, IRS1, OCLN, PRKCI, ERFE, CLTCL1, OPN3, C1QTNF12, CAPN10, APPL1, POU4F2, PTH, INS, IGF1, NFE2L2, FGF21

GO term: positive regulation of D-glucose transmembrane transport
Any process that increases the frequency, rate or extent of glucose transport across a membrane. Glucose transport is the directed movement of the hexose monosaccharide glucose into, out of or within a cell, or between cells, by means of some agent such as a transporter or pore.
Identifier: GO:0010828
Synonyms: positive regulation of glucose transmembrane transport
Parent terms: is a regulation of D-glucose transmembrane transport; is a positive regulation of transmembrane transport
Regulates: positively regulates D-glucose transmembrane transport
Child terms with annotated genes: positive regulation of D-glucose import across plasma membrane (17)
